Mouse Motor Cortex-cluster-Sst+ Pappa+ GABAergic Neuron
Mus musculus, Enrichr library Azimuth 2023

Set type: marker genes of a cell type
Resource: https://azimuth.hubmapconsortium.org/

Genes (9):
- AC129186.1
- Galntl6 (UDP-N-acetyl-alpha-D-galactosamine:polypeptide N-acetylgalactosaminyltransferase-like 6)
- Gna14 (guanine nucleotide binding protein, alpha 14)
- Grin3a (glutamate receptor ionotropic, NMDA3A)
- Layn (layilin)
- Myo5b (myosin VB)
- Nxph1 (neurexophilin 1)
- Pappa (pregnancy-associated plasma protein A)
- Rgs6 (regulator of G-protein signaling 6)
